Organism: Homo sapiens
Source: miEAA, NPInter mature

microRNAs (5):
hsa-miR-491-3p, hsa-miR-138-2-3p, hsa-miR-423-5p, hsa-miR-3184-3p, hsa-miR-296-3p

microRNA set: NONHSAG011169
